ANHX (anomalous homeobox)
Homo sapiens, ChEA3 tissue library, adipose

Content: genes co-expressed with the factor in samples of this tissue

Co-expressed genes (300):
HMGN1P19, CTB-88F18.2, RP11-1360M22.10, FGF4, AC226150.3, RP11-822E23.5, ARAFP1, DEFT1P, TBC1D21, PRAMEF2, RP11-200A13.1, SERPINA13P, TRIM53CP, UGT2B10, RP11-15D14.1, RP11-219H23.2, RP11-260A9.1, RP11-60C6.3, KRT8P37, RP1-142F18.2, TRIM49, RP11-169K19.1, MAGEB1, AP000949.1, TAAR4P,
RP11-358N4.3, OR51F3P, MEP1AP4, RCC2P3, CYCSP17, KRTAP12-4, DDX18P6, SIGLEC21P, RP11-80F22.16, RP11-392L5.2, OR2T10, CYLC1, BSX, NEUROG1, CDY18P, OR2BH1P, AC073135.4, RARRES2P5, OR52Z1, OPN1MW2, PRAMEF12, RP11-21I4.2, IGKV3OR2-5, OR6C72P, RP11-504E21.1,
RP11-17M15.4, RPS14P7, DRAXINP1, RP11-393N21.1, RP3-393B19.1, MTCYBP8, ABHD17AP8, SLC66A2P1, PRM1, OR4A10P, RP1-152L7.9, TSPY25P, RP11-19H6.1, RP5-937E21.1, CCDC182, OR6C7P, RP11-72M10.7, RP11-174C7.3, RPL31P53, HAUS6P2, IQCF6, OR2Y1, DUX4L45, TRIM53AP, SIGLEC27P,
ST6GALNAC2P1, RP11-107C10.1, RP4-555N2.4, RP4-801G22.3, RP11-119F7.6, ZNF70P1, AC004062.2, OR52A5, RP11-77B22.1, OR10G9, MEF2AP1, ELK1P1, RP11-30P21.2, RARRES2P8, PIGFP3, WI2-88277B6.1, UBE2V1P7, OR8J3, UGT1A11P, OR2W5, RP11-42L13.3, OR4A42P, OFD1P3Y, RP11-605F14.2, RP11-25C15.1,
CTD-2396E7.7, IGLCOR22-2, DBX1, AC097463.1, CTD-2210A23.1, ZNF90P2, NMD3P2, AC092170.1, RP11-635O16.1, TSPY11P, RP11-621H8.2, RP13-379L11.3, RP11-5A11.2, OR5F1, OR14J1, CFL1P7, RP11-433A19.2, OR4Q2, RPF2P2, IGHV3OR16-16, RP11-326A19.2, PRAMEF11, FEM1AP3, CTB-60E11.11, RP11-123C5.5,
OR4B1, CTB-25J19.1, SKP1P3, RP11-496I2.7, HOMER2P2, CH17-13I23.1, OR5P1P, MTNR1B, HMGN1P33, RP11-359P18.6, COL11A2P1, FGFR3P5, RP1-85D24.3, OR7G2, RP11-163O19.1, CH507-236L23.5, RPTN, PRAMEF14, AC013467.1, MTCYBP10, OR10U1P, IGKV1OR2-3, RP11-432M8.3, GCSHP2, NDUFA12P1,
OR5AN1, RP1-53C18.3, OR7H1P, AF146191.8, RP11-478H13.4, GPRASP3P1, NUTF2P4, SSU72L4, TRIM43, AC002523.1, AC007274.2, AC007274.5, BSNDP4, MTATP6P23, AGPAT5P1, RP11-168P6.2, IGKV2-10, KRT37, HNRNPDLP3, TRIM77, MTND3P21, GPR32P1, RP11-416K24.1, OR7E5P, RP11-420H19.2,
SLC6A6P1, CTD-3051L14.13, RP11-498M14.1, OR4A44P, CDY2A, ATP5MC1P8, RP11-962G15.2, ADAD1, OR10J9P, RP11-541H12.1, BASP1P1, RP11-497J7.2, Z84721.4, OR3A4P, GJA8, CSN3, RP11-170L9.1, CCNYL3, MTND4P3, OR7E104P, KRT128P, RP11-365D9.1, RP11-232A1.2, TTC39CP1, RP4-682E18.1,
USP17L13, PABPC1P13, RP13-147D17.1, RP11-444C12.1, RP11-14J7.7, DEFB128, HMGB3P12, OR6N1, CTD-2535P7.2, RP11-375N15.1, ANKRD60, RP11-80F22.8, OR5A1, RP11-338L22.3, RP11-707M1.9, AC171558.2, WBP1LP8, IMP3P1, PABPC1P5, CTC-457E21.5, PHB1P17, RP11-158C21.2, RP11-564C4.4, RP11-113D6.9, MTCO3P28,
RP13-210D15.1, MOS, RP11-64C12.7, RAB28P4, PEX12P1, RP11-294C11.7, RP11-1137G4.4, RP11-697E23.1, OR5P3, RP11-63K6.5, TUBBP11, ECEL1P1, AC008746.9, TEX47, HAUS8P1, UBE2V1P3, LAPTM4BP1, KATNBL1P4, DEFB121, OR5AQ1P, POU5F1P2, SRMP1, AC144838.3, MTND1P29, CYP4F10P,
OR5AL2P, RP11-163O19.11, PRAMEF29P, VN1R79P, KRTAP19-6, RP11-702F3.2, PLA2G2E, PCNPP2, PGBD4P4, RP3-364H10.1, HTR5A, KLF8P1, RP11-318G8.2, RP11-25D10.1, LL22NC03-48A11.14, RP11-72I18.1, OR5B3, FTHL17, RP11-107C16.2, HLA-DQB3, PTCD2P1, OR8F1P, RP11-56P9.6, RP5-905H7.7, CTB-118P15.3,
VN1R33P, RP11-424E7.3, OR4M1, RBMY2OP, PCED1CP, GNL2P1, NDUFS5P3, AC009237.13, RP11-9G10.1, RP11-111A24.1, UGT1A13P, EIF5P2, PHB1P14, CETN1, IGFL1P2, SRRM1P2, TSPY3, ELOCP30, RP11-323K10.1, RP11-191H23.1, OR52L1, RP11-15J23.1, RP11-647P12.2, CH17-60O17.6, OR51A4
